Organism: Caenorhabditis elegans
Source: WormEnrichr library GO Biological Process 2018
Set type: genes annotated to a Gene Ontology biological process

Genes (10):
C06E1.9 E02H1.1 emg-1 fib-1 H06I04.3 mett-10 nsun-1 nsun-4 nsun-5 tfbm-1

Set: rRNA methylation (GO:0031167)
